Compound: ISOSORBIDE DINITRATE
Species: Homo sapiens
Database: DSigDB
Evidence: text mining of abstracts

Genes named with it (3):
- CSF2RA (colony stimulating factor 2 receptor subunit alpha): PMID 23760283, 21147103, 20414121, 24642889, 22683410, 21597236
- ACE (angiotensin I converting enzyme): PMID 20174973, 23614867, 20974322, 21878135, 21718583
- ALDH1B1 (aldehyde dehydrogenase 1 family member B1): PMID 23546291, 23546291, 22021773, 22021773, 21818694, 21818694
